Organism: Mus musculus
Source: MSigDB 2026.2.Mm, Mammalian Phenotype Ontology

Members (205):
G0s2, Camk2b, Zfp768, Nemf, Scn4a, Atpaf1, Klhl41, Mecp2, Col10a1, Kit, Col7a1, Mecom, Prlr, Reln, Ryr1, Bcs1l, Adamtsl2, Hmces, Agpat1, Kras, Prepl, Prkdc, Zdhhc13, Hpse2, Celf1,
Slc30a10, Cebpa, Abcc9, Hadhb, Runx1, Mad2l2, Arid5b, Shox2, Pura, Slc4a1, Psap, Sox8, Rhbdf2, Kdm5b, Mpzl1, Fos, Vegfa, Creld2, Trib2, Rgs5, Pex7, Grin3b, Dst, Sp4, Slc7a7,
Nr2e1, Tardbp, Trpv4, Gabrb3, Fkbp8, Barhl2, Sirt1, Slc30a7, Rnd3, Popdc2, Wfs1, Mocs2, Col1a1, Adgrg7, Pcsk1, Cdo1, Hmgcs2, Galc, Elp6, Gnas, Cep290, L1cam, Alkal2, Cd36, Nfix,
Atxn1, Epcam, Ltn1, Cby1, Pnpla8, Card14, Dmd, Adra2b, Fbxw8, Snx27, Tmeff2, Ahi1, Gtf2ird1, Myh11, Fmo5, Fgfr2, Prkab1, Tnni2, Slc5a1, Mchr1, Kif4, Adck2, Golga2, Ntrk1, Nmur2,
Cyp27b1, Slc6a5, Pfdn1, Pus1, Mplkip, Rrm2b, Zfp148, Ppp1r13b, Igf1, Itprid2, Inhba, Gpr50, Kcnj11, Slc4a10, Vdr, Gmnc, E2f3, Gch1, Lmna, Barx2, Dync1h1, Klf3, Srsf7, Snrk, Maf1,
Atp6v1b2, Sclt1, Ttc8, Il10, Gga3, Timm8a1, Nlrp3, Rapgef3, Tomm7, Hmga2, Flnb, Rhbdf1, Cav1, Brinp1, Tax1bp1, Slurp2, Slc43a2, Ddr2, Gnb5, Gpam, Ate1, Eef1a2, Jag1, Fance, Ptpn11,
Runx2, Clps, Helz2, Ucp2, Lmf1, Cbs, Rgs7, Foxp2, Plagl2, Mgp, Ap1g1, Agt, Alk, Ptp4a2, Tsn, Hap1, Adcyap1, Invs, Ano1, Manf, Dnm3os, Clmp, Asap1, Elp1, Islr,
Nacc1, Fgf14, Gng3, Evc2, Arv1, Chrne, Gulo, Son, Lgmn, Myo7a, Thra, Myo5a, Foxj1, Eif2b5, Htr2c, Kif14, Ghrhr, G6pc1, Xrcc6, Gga1, Csf1, Ache, Xdh, Npc1, Arhgap17,
Bhmt, Angptl8, Xirp2, Smarcb1, Klhl40

Set: MP_SLOW_POSTNATAL_WEIGHT_GAIN
the weight gain over a span of postnatal developmental time is slower than controls, with or without ever attaining a similar weight to controls as adults
Exact source: MP:0008489
